Werner's syndrome
Homo sapiens, Enrichr library Rare Diseases AutoRIF Gene Lists

Set type: genes associated with a disease
Resource: https://amp.pharm.mssm.edu/geneshot/

Genes (138):
ANK1, APEX1, APOE, ARC, ATM, ATR, BACH1, BAD, BCR, BLM, BRCA1, BRCA2, BRIP1, CAD, CARS1, CASP3, CD4, CDK1, CDKN1A, CDKN2A, CHEK1, COIL, CRP, CYP3A4, DCN,
DNA2, DNAH11, DNAH5, DROSHA, EGF, ERCC1, ERCC6, EXO1, FANCD2, FAP, FAS, FBN1, FEN1, FGFR1, FH, FRY, G6PD, GAL, GAN, GSR, H2AX, HAL, HDAC8, HLA-B, HP,
HPRT1, IDE, IDH1, IGF1R, IGFBP3, KIN, KY, LAT, LIG4, LMBR1, LMNA, LPL, MAL, MAPKAPK2, MARCO, MEN1, MGMT, MICA, MLH1, MMUT, MOS, MRE11, MSH2, MSH6, MTOR,
MUS81, MYC, NBN, NEIL1, NHEJ1, NIPBL, NODAL, NUCLEOLIN, ODAD1, ODAD2, PARP1, PCNA, PIP, PLAT, PML, POLD1, POLK, POMC, POR, POT1, PRKDC, PRKN, PTEN, RAD1, RAD18,
RAD21, RAD50, RAD51, RAD52, RBBP8, RECQL, RECQL4, RECQL5, REN, RHO, RPA1, SHH, SHOX, SIRT1, SMC1A, SMC3, SP1, SPARC, SSB, STS, TAGLN, TERF2, TERT, TG, TNF,
TOP1, TOP2A, TP53, TP53BP1, TTPA, VCP, WRN, WRNIP1, XRCC1, XRCC3, XRCC4, XRCC5, XRCC6
